Organism: Homo sapiens
Source: miEAA, GO Annotations indirect mature

microRNAs (138):
hsa-miR-103a-3p hsa-miR-107 hsa-miR-125a-5p hsa-miR-125b-5p hsa-miR-1343-5p hsa-miR-149-3p hsa-miR-153-5p hsa-miR-17-3p hsa-miR-181a-3p hsa-miR-185-3p hsa-miR-186-3p hsa-miR-188-5p hsa-miR-1909-3p hsa-miR-190a-5p hsa-miR-193b-3p hsa-miR-197-3p hsa-miR-2110 hsa-miR-216a-5p hsa-miR-218-2-3p hsa-miR-224-3p hsa-miR-296-3p hsa-miR-302a-3p hsa-miR-302b-3p hsa-miR-302c-3p hsa-miR-302d-3p
hsa-miR-302e hsa-miR-3133 hsa-miR-3150a-3p hsa-miR-3152-3p hsa-miR-3202 hsa-miR-320a-3p hsa-miR-328-5p hsa-miR-329-3p hsa-miR-33a-3p hsa-miR-340-3p hsa-miR-345-3p hsa-miR-362-3p hsa-miR-3646 hsa-miR-3675-5p hsa-miR-372-3p hsa-miR-373-3p hsa-miR-375-3p hsa-miR-4271 hsa-miR-4283 hsa-miR-4305 hsa-miR-4319 hsa-miR-4436b-3p hsa-miR-4489 hsa-miR-450a-2-3p hsa-miR-4517
hsa-miR-455-3p hsa-miR-4632-5p hsa-miR-4656 hsa-miR-4670-3p hsa-miR-4694-3p hsa-miR-4722-5p hsa-miR-4725-3p hsa-miR-4728-5p hsa-miR-4732-3p hsa-miR-4761-3p hsa-miR-4766-3p hsa-miR-4777-5p hsa-miR-513c-5p hsa-miR-514b-5p hsa-miR-5186 hsa-miR-518d-5p hsa-miR-518e-5p hsa-miR-518f-5p hsa-miR-519a-3p hsa-miR-519a-5p hsa-miR-519b-3p hsa-miR-519b-5p hsa-miR-519c-3p hsa-miR-519c-5p hsa-miR-520a-3p
hsa-miR-520b-3p hsa-miR-520c-3p hsa-miR-520c-5p hsa-miR-520d-3p hsa-miR-520e-3p hsa-miR-522-3p hsa-miR-522-5p hsa-miR-523-5p hsa-miR-526a-5p hsa-miR-545-3p hsa-miR-548as-3p hsa-miR-548av-3p hsa-miR-548c-3p hsa-miR-548g-3p hsa-miR-548u hsa-miR-553 hsa-miR-5583-3p hsa-miR-5584-5p hsa-miR-584-5p hsa-miR-6079 hsa-miR-6132 hsa-miR-630 hsa-miR-639 hsa-miR-670-5p hsa-miR-671-5p
hsa-miR-6722-3p hsa-miR-6735-5p hsa-miR-6750-5p hsa-miR-6763-5p hsa-miR-6774-5p hsa-miR-6780b-5p hsa-miR-6785-5p hsa-miR-6795-5p hsa-miR-6805-5p hsa-miR-6810-5p hsa-miR-6822-5p hsa-miR-6823-5p hsa-miR-6825-5p hsa-miR-6828-5p hsa-miR-6836-5p hsa-miR-6846-5p hsa-miR-6848-5p hsa-miR-6857-5p hsa-miR-6866-3p hsa-miR-6869-5p hsa-miR-6879-5p hsa-miR-6883-5p hsa-miR-6887-5p hsa-miR-7151-5p hsa-miR-7161-5p
hsa-miR-7515 hsa-miR-758-5p hsa-miR-7705 hsa-miR-7843-5p hsa-miR-8081 hsa-miR-8087 hsa-miR-889-3p hsa-miR-92a-1-5p hsa-miR-93-5p hsa-miR-939-5p hsa-miR-9500 hsa-miR-96-3p hsa-miR-99a-5p

microRNA set: regulation of microtubule binding (GO:1904526)
